phosphoacetylglucosamine mutase activity
Bos taurus, Gene Ontology annotations

Catalysis of the reaction: N-acetyl-alpha-D-glucosamine 1-phosphate = N-acetyl-D-glucosamine 6-phosphate.

Identifier: GO:0004610
Parent terms: is a intramolecular phosphotransferase activity
Aspect: molecular function
Evidence codes: IEA electronic annotation

Genes annotated directly (1):
- PGM3 (phosphoglucomutase 3): enables, IEA
